Set: NON RARE IN EUROPE: Familial isolated hypertrophic cardiomyopathy ORPHA:155
Species: Homo sapiens
Database: Enrichr library Orphanet Augmented 2021
Set type: genes associated with a disease
Resource: http://www.orphadata.org/

Genes (117):
- ASB5 (ankyrin repeat and SOCS box containing 5)
- MT-ATP6 (mitochondrially encoded ATP synthase 6)
- COX6A2 (cytochrome c oxidase subunit 6A2)
- XIRP2 (xin actin binding repeat containing 2)
- ANKRD1 (ankyrin repeat domain 1)
- NEBL (nebulette)
- CRYAB (crystallin alpha B)
- MT-TH (mitochondrially encoded tRNA histidine)
- MYF6 (myogenic factor 6)
- POPDC1 (popeye domain cAMP effector 1)
- FILIP1 (filamin A interacting protein 1)
- SLN (sarcolipin)
- MYH7 (myosin heavy chain 7)
- NMRK2 (nicotinamide riboside kinase 2)
- TNNI1 (troponin I1, slow skeletal type)
- SMYD1 (SET and MYND domain containing 1)
- LMOD2 (leiomodin 2)
- DHRS7C (dehydrogenase/reductase 7C)
- TNNI3 (troponin I3, cardiac type)
- CTNNA3 (catenin alpha 3)
- UNC45B (unc-45 myosin chaperone B)
- ASB15 (ankyrin repeat and SOCS box containing 15)
- DES (desmin)
- SYNPO2L (synaptopodin 2 like)
- ACTN2 (actinin alpha 2)
- MT-TI (mitochondrially encoded tRNA isoleucine)
- KBTBD13 (kelch repeat and BTB domain containing 13)
- PRKAG2 (protein kinase AMP-activated non-catalytic subunit gamma 2)
- KLHL40 (kelch like family member 40)
- KLHL38 (kelch like family member 38)
- HSPB3 (heat shock protein family B (small) member 3)
- ACTC1 (actin alpha cardiac muscle 1)
- MYH2 (myosin heavy chain 2)
- SGCG (sarcoglycan gamma)
- SH3BGR (SH3 domain binding glutamate rich protein)
- MYL1 (myosin light chain 1)
- HHATL (hedgehog acyltransferase like)
- RBFOX1 (RNA binding fox-1 homolog 1)
- C14orf180 (chromosome 14 open reading frame 180)
- NRAP (nebulin related anchoring protein)
- ACTA1 (actin alpha 1, skeletal muscle)
- ABRA (actin binding Rho activating protein)
- TPM1 (tropomyosin 1)
- NEXN (nexilin F-actin binding protein)
- LRRC14B (leucine rich repeat containing 14B)
- TRDN (triadin)
- MYO18B (myosin XVIIIB)
- RBM24 (RNA binding motif protein 24)
- ANKRD2 (ankyrin repeat domain 2)
- MYH6 (myosin heavy chain 6)
- TRIM55 (tripartite motif containing 55)
- TRIM63 (tripartite motif containing 63)
- CKMT2 (creatine kinase, mitochondrial 2)
- MYL7 (myosin light chain 7)
- SGCA (sarcoglycan alpha)
- MYH1 (myosin heavy chain 1)
- TRIM54 (tripartite motif containing 54)
- HSPB7 (heat shock protein family B (small) member 7)
- MYOCD (myocardin)
- FHL1 (four and a half LIM domains 1)
- LMOD1 (leiomodin 1)
- CFL2 (cofilin 2)
- PRSS45P (serine protease 45, pseudogene)
- SMCO1 (single-pass membrane protein with coiled-coil domains 1)
- PDLIM3 (PDZ and LIM domain 3)
- KLHL30 (kelch like family member 30)
- PGAM2 (phosphoglycerate mutase 2)
- CALR3 (calreticulin 3)
- PLN (phospholamban)
- IP6K3 (inositol hexakisphosphate kinase 3)
- CACNA1S (calcium voltage-gated channel subunit alpha1 S)
- CASQ1 (calsequestrin 1)
- KLHL41 (kelch like family member 41)
- MYADML2 (myeloid associated differentiation marker like 2)
- DUSP26 (dual specificity phosphatase 26)
- TNNT2 (troponin T2, cardiac type)
- PPP1R3A (protein phosphatase 1 regulatory subunit 3A)
- PRSS42P (serine protease 42, pseudogene)
- FLNC (filamin C)
- HSPB2 (heat shock protein family B (small) member 2)
- MYOZ2 (myozenin 2)
- STYXL2 (serine/threonine/tyrosine interacting like 2)
- MYOZ1 (myozenin 1)
- CASQ2 (calsequestrin 2)
- MT-TG (mitochondrially encoded tRNA glycine)
- JPH2 (junctophilin 2)
- VCL (vinculin)
- CKM (creatine kinase, M-type)
- CSRP3 (cysteine and glycine rich protein 3)
- MYL2 (myosin light chain 2)
- SYPL2 (synaptophysin like 2)
- HRC (histidine rich calcium binding protein)
- MYBPC3 (myosin binding protein C3)
- ALPK3 (alpha kinase 3)
- TNNC1 (troponin C1, slow skeletal and cardiac type)
- CMYA5 (cardiomyopathy associated 5)
- SPEG (striated muscle enriched protein kinase)
- XIRP1 (xin actin binding repeat containing 1)
- KLHL31 (kelch like family member 31)
- MT-RNR2 (mitochondrially encoded 16S RNA)
- FABP3 (fatty acid binding protein 3)
- TCAP (titin-cap)
- VGLL2 (vestigial like family member 2)
- SMPX (small muscle protein X-linked)
- CAV3 (caveolin 3)
- SRL (sarcalumenin)
- TTN (titin)
- C10orf71 (chromosome 10 open reading frame 71)
- CAVIN4 (caveolae associated protein 4)
- ASB10 (ankyrin repeat and SOCS box containing 10)
- PRSS44P (serine protease 44, pseudogene)
- MYPN (myopalladin)
- RPL7P3 (ribosomal protein L7 pseudogene 3)
- MYLK2 (myosin light chain kinase 2)
- MYL3 (myosin light chain 3)
- ADPRHL1 (ADP-ribosylhydrolase like 1)
- LDB3 (LIM domain binding 3)
